Kinase: CAMK2A (calcium/calmodulin dependent protein kinase II alpha)
Organism: Homo sapiens
Source: KEA3, PhosphoSitePlus 2021 library
Content: substrates from PhosphoSitePlus

Substrates (59):
- VIM (vimentin)
- SNCA (synuclein alpha)
- HRH1 (histamine receptor H1)
- PTTG1 (PTTG1 regulator of sister chromatid separation, securin)
- HSF1 (heat shock transcription factor 1)
- HDAC5 (histone deacetylase 5)
- ETS1 (ETS proto-oncogene 1, transcription factor)
- CAMK2A (calcium/calmodulin dependent protein kinase II alpha)
- STMN1 (stathmin 1)
- GFPT1 (glutamine--fructose-6-phosphate transaminase 1)
- GRIA1 (glutamate ionotropic receptor AMPA type subunit 1)
- ITPKA (inositol-trisphosphate 3-kinase A)
- NCOR2 (nuclear receptor corepressor 2)
- CARD11 (caspase recruitment domain family member 11)
- PLN (phospholamban)
- AKAP5 (A-kinase anchoring protein 5)
- KCNJ11 (potassium inwardly rectifying channel subfamily J member 11)
- CYLD (CYLD lysine 63 deubiquitinase)
- FBXO43 (F-box protein 43)
- SLC6A4 (solute carrier family 6 member 4)
- ITGB1 (integrin subunit beta 1)
- SRF (serum response factor)
- KIF3A (kinesin family member 3A)
- PLCB3 (phospholipase C beta 3)
- CD44 (CD44 molecule (IN blood group))
- CACNA1H (calcium voltage-gated channel subunit alpha1 H)
- SMAD2 (SMAD family member 2)
- ALOX5 (arachidonate 5-lipoxygenase)
- OPRM1 (opioid receptor mu 1)
- CLCN3 (Cl-/H+ antiporter 3)
- IL6ST (interleukin 6 cytokine family signal transducer)
- ESPL1 (extra spindle pole bodies like 1, separase)
- TCAP (titin-cap)
- FLNA (filamin A)
- CHAT (choline O-acetyltransferase)
- MAPT (microtubule associated protein tau)
- PPP1R14A (protein phosphatase 1 regulatory inhibitor subunit 14A)
- RRAD (RRAD, Ras related glycolysis inhibitor and calcium channel regulator)
- SCN5A (sodium voltage-gated channel alpha subunit 5)
- CTNNB1 (catenin beta 1)
- DLG4 (discs large MAGUK scaffold protein 4)
- DLGAP1 (DLG associated protein 1)
- SLC1A3 (solute carrier family 1 member 3)
- SLN (sarcolipin)
- BECN1 (beclin 1)
- TH (tyrosine hydroxylase)
- GLO1 (glyoxalase I)
- CDKN1B (cyclin dependent kinase inhibitor 1B)
- NOX5 (NADPH oxidase 5)
- RCHY1 (ring finger and CHY zinc finger domain containing 1)
- ETS2 (ETS proto-oncogene 2, transcription factor)
- RYR2 (ryanodine receptor 2)
- NR1H2 (nuclear receptor subfamily 1 group H member 2)
- DAGLA (diacylglycerol lipase alpha)
- GRIN2B (glutamate ionotropic receptor NMDA type subunit 2B)
- ID1 (inhibitor of DNA binding 1)
- NR1I2 (nuclear receptor subfamily 1 group I member 2)
- ITGB1BP1 (integrin subunit beta 1 binding protein 1)
- SPR (sepiapterin reductase)
